Organism: Homo sapiens
Source: Enrichr library Rare Diseases AutoRIF ARCHS4 Predictions
Set type: genes associated with a disease
Resource: https://amp.pharm.mssm.edu/geneshot/

Genes (200):
RAB5C, TMBIM1, MVP, SLC39A7, SHB, GNB2, GRINA, PGAP6, SLC38A10, EPN1, MYO1D, SELENOP, TBC1D2B, MGAT1, PCK1, AKT1S1, PPARD, FAM120A, TBC1D9B, CAPNS1, MAFB, MTMR11, EPCAM, GRAMD4, SLC36A1,
KIF1C, SLC12A1, MST1L, RRAS, ANXA11, PPP1R12C, ZDHHC5, TIMP2, DLST, EMILIN1, TMEM127, ZBED10P, CDH16, PAPSS2, GAA, RXRA, KRT20, TGOLN2, MGAT4B, C1S, NBL1, CDH17, NUCB1, TMEM259, ERF,
LRP10, LGALS4, ENTPD5, KCNJ16, CHPF2, TMEM37, TNS3, SERINC2, INF2, P4HB, DAB2, GBA1, SORBS3, EPAS1, MOGS, ACADVL, PLEKHM2, GPA33, ST14, UMOD, INPPL1, GAK, CDX2, PNPLA6, ATP8B1,
ITGB5, CLCNKA, ERGIC1, SEC61A1, PDXK, STEAP3, PTPN23, ADIPOR2, GRN, NPLOC4, CANT1, TPCN1, GIPC1, BMP1, NAGLU, CHMP4B, APH1A, CHPF, H6PD, VPS37C, CYS1, FAM20C, ARHGEF10L, FABP1, PXDC1,
SLC4A2, AKT1, CDH1, ADH1C, CPT1A, C1R, BCAR1, UBE2Z, SLC9A3, CENPB, SMPDL3A, AGPAT3, PCK2, MXRA7, LASP1, OAF, PACSIN2, ESRRA, CTSZ, ABCD1, PLXNB2, NR1I2, HDLBP, CEP170B, EGF,
TMEM54, CD81, MYO1C, PRR15L, INPP5J, NIBAN2, MMP14, LRP1, GNS, UAP1L1, MAPK13, GAS6, FURIN, CNNM4, EPS8L2, LAMB2, ATP1A1, FBP1, LAMP1, TFCP2L1, CDC42BPB, HSD11B2, SDF4, MINK1, KIFC3,
RRBP1, VDR, SPSB1, MAOA, UPF1, CTSD, SLC17A5, SH3PXD2A, ELMO3, SLC12A7, SURF4, HEXB, CD151, DNM2, CTSA, ZC3H7B, EPHX1, TMEM63B, ACTN4, SNX33, CDC42EP1, MAPKAPK2, CES2, CDX1, ANPEP,
CLPTM1, GPR107, ZSWIM8, NFE2L1, KIAA2013, MYH14, CERS2, RAB11FIP5, CASR, MAN2B2, IL13RA1, SMPD1, KCNJ1, LTBR, PLCB3, MAFK, SNX9, CLDN23, CNOT12, TAOK2, ENG, SLC9A1, NHSL3, CFB, NDST1

Gene set: Hypocalcemia autosomal dominant
